Relations of Homo sapiens NONO in curated interaction databases, through Pathway Commons

NONO interacts with ACTB (BioGRID) [PMID 35831314]; ACYP1 (BioGRID) [PMID 31815296]; ADAM15 (BioGRID) [PMID 31815296]; ADARB1 (BioGRID) [PMID 32433965]; AGMAT (BioGRID) [PMID 22939629]; AGR2 (BioGRID) [PMID 30575818]; AKAP9 (IntAct/BioGRID) [PMID 30021884]; ALDH18A1 (BioGRID) [PMID 22939629]; ALOXE3 (BioGRID) [PMID 33961781]; ANG (IntAct) [PMID 28777577]; APBB1 (BioGRID) [PMID 16055720]; APLP2 (BioGRID) [PMID 31815296]; AR (BioGRID/HPRD) [PMID 12810069, 17452459, 35785414]; ARAF (BioGRID) [PMID 34017080]; ARF4 (BioGRID) [PMID 34017080]; ARHGAP24 (BioGRID) [PMID 36168627]; ARMC8 (BioGRID) [PMID 29911972]; ARNT (BioGRID) [PMID 27684187]; ARRB2 (IntAct/BioGRID) [PMID 17620599]; ASAH1 (IntAct/BioGRID) [PMID 28514442]; ASB18 (BioGRID) [PMID 24337577]; ASB3 (BioGRID) [PMID 24337577]; ATF1 (BioGRID) [PMID 22939629, 25192599, 26344197]; ATG16L1 (BioGRID) [PMID 30196744]; ATP6V0A1 (BioGRID) [PMID 22939629].
NONO interacts with ATXN2L (BioGRID) [PMID 24981860]; ATXN3 (BioGRID) [PMID 30455355]; AURKA (IntAct/DIP) [PMID 24358021]; BAG1 (BioGRID) [PMID 34428256]; BAP1 (BioGRID) [PMID 35446349]; BHLHE40 (IntAct) [PMID 23555304]; BHLHE41 (BioGRID) [PMID 23555304]; BIN1 (BioGRID) [PMID 31815296]; BIRC3 (BioGRID) [PMID 30948266]; BMI1 (IntAct) [PMID 34316702]; BRD4 (BioGRID) [PMID 31239290, 35987950]; BRD7 (BioGRID) [PMID 30940648]; BTF3 (BioGRID) [PMID 33644029]; BTRC (BioGRID) [PMID 36199071]; C11orf58 (BioGRID) [PMID 31815296]; C11orf68 (IntAct/BioGRID) [PMID 25416956, 32296183]; CA2 (BioGRID/HPRD) [PMID 10821857]; CAND1 (IntAct/BioGRID) [PMID 21145461]; CAPZB (BioGRID) [PMID 35271311]; CAST (BioGRID) [PMID 31815296]; CBX4 (BioGRID) [PMID 24981860]; CCDC22 (IntAct/BioGRID) [PMID 28514442]; CCDC8 (BioGRID) [PMID 24711643]; CCNB2 (IntAct/DIP) [PMID 24358021]; CCND1 (BioGRID) [PMID 21654808].
NONO interacts with CCNE2 (IntAct/DIP) [PMID 24358021]; CCNF (BioGRID) [PMID 33729478]; CCP110 (IntAct) [PMID 35709258]; CD164 (BioGRID) [PMID 31815296]; CD274 (BioGRID) [PMID 32941674]; CD2BP2 (BioGRID) [PMID 28561026]; CD46 (BioGRID) [PMID 31815296]; CD81 (BioGRID) [PMID 23463506]; CDC5L (IntAct/BioGRID) [PMID 20467437]; CDK1 (IntAct/DIP/BioGRID) [PMID 21819346, 24358021]; CDK2 (IntAct/DIP) [PMID 24358021]; CDK7 (BioGRID) [PMID 36042349]; CDK9 (BioGRID) [PMID 26209609]; CDKN1B (IntAct/DIP) [PMID 24358021]; CELF1 (BioGRID) [PMID 29395067]; CEP135 (IntAct) [PMID 35709258]; CFTR (IntAct) [PMID 29924966, 31324722, 36012204]; CHAF1A (BioGRID) [PMID 21209461]; CHD3 (BioGRID) [PMID 28977666]; CHD4 (BioGRID) [PMID 28977666]; CHEK2 (IntAct/BioGRID) [PMID 23178491]; CHMP4B (BioGRID) [PMID 31586073]; CIAO1 (IntAct/BioGRID) [PMID 24981860]; CIC (BioGRID) [PMID 29844126]; CIT (BioGRID) [PMID 31586073].
NONO interacts with CLTA (BioGRID) [PMID 35271311]; COPB2 (BioGRID) [PMID 35271311]; COPS5 (IntAct/BioGRID) [PMID 21145461]; COX5A (BioGRID) [PMID 26344197]; CPSF6 (BioGRID) [PMID 22939629]; CPSF7 (BioGRID) [PMID 24981860]; CREBBP (BioGRID) [PMID 35831314]; CRTC2 (IntAct/DIP) [PMID 18077367]; CRY2 (BioGRID) [PMID 25756610]; CST6 (IntAct/BioGRID) [PMID 28514442]; CSTF2 (BioGRID) [PMID 26344197]; CTBP1 (IntAct) [PMID 31041561]; CTCF (BioGRID) [PMID 30459231]; CTNNB1 (BioGRID) [PMID 16230076, 27684187]; CTSH (IntAct/BioGRID) [PMID 28514442]; CTTN (BioGRID) [PMID 22939629, 24981860]; CUL2 (IntAct/BioGRID) [PMID 21145461]; CUL3 (IntAct/BioGRID) [PMID 21145461, 35563538]; CUL4B (BioGRID) [PMID 28225217]; CUL7 (BioGRID) [PMID 24711643]; CYLD (BioGRID) [PMID 27591049]; DAB2 (BioGRID) [PMID 31815296]; DCAF13 (BioGRID) [PMID 24981860]; DDRGK1 (BioGRID) [PMID 32807901]; DDX17 (IntAct/DIP/HPRD) [PMID 15848144, 24358021].
NONO interacts with DDX23 (HPRD) [PMID 15848144]; DDX39B (BioGRID) [PMID 35973989]; DDX41 (IntAct) [PMID 25920683]; DDX42 (BioGRID) [PMID 24981860]; DDX5 (BioGRID/HPRD) [PMID 15848144, 35831314]; DDX6 (IntAct/BioGRID) [PMID 25416956]; DELEC1 (BioGRID) [PMID 23555304]; DHX57 (IntAct/BioGRID) [PMID 30021884]; DHX9 (BioGRID/HPRD) [PMID 15848144, 31815296]; DLD (BioGRID) [PMID 22939629]; DOT1L (BioGRID) [PMID 35850772]; DUX4 (IntAct/BioGRID) [PMID 26816005]; DYNC2H1 (BioGRID) [PMID 26344197]; E2F1 (BIND) [PMID 12808131]; E2F8 (BioGRID) [PMID 31733123]; ECD (BioGRID) [PMID 28561026]; EED (BioGRID) [PMID 24457600]; EFTUD2 (BioGRID/HPRD) [PMID 12403470, 15848144, 28515276]; EGFR (BioGRID) [PMID 30725116]; EIF3F (BioGRID) [PMID 31527668]; EIF5A (BioGRID) [PMID 24981860]; ELAVL1 (BioGRID/HPRD) [PMID 15848144, 19322201, 29395067]; EP300 (BioGRID) [PMID 30110629, 33742100, 34017080]; EPS15 (BioGRID) [PMID 19380743]; ERCC6 (BioGRID) [PMID 26030138, 31722399].
NONO interacts with ERG (BioGRID) [PMID 24591637]; ESR1 (IntAct/BioGRID) [PMID 20348541, 25604459, 31527615, 33731348]; EWSR1 (BioGRID) [PMID 21988832]; EZH2 (IntAct/BioGRID) [PMID 24981860, 36517590]; FAF1 (BioGRID) [PMID 28443643]; FAM76B (BioGRID) [PMID 24981860]; FANCD2 (BioGRID) [PMID 31180492]; FBL (HPRD) [PMID 15848144]; FBXW7 (BioGRID) [PMID 29150959]; FGF11 (BioGRID) [PMID 28027390]; FMN1 (BioGRID) [PMID 31815296]; FMR1 (IntAct) [PMID 32525608]; FN1 (BioGRID) [PMID 19738201]; FNDC3A (BioGRID) [PMID 32963011]; FOXC1 (BioGRID) [PMID 34551306]; FOXO1 (BioGRID) [PMID 36964488]; FUS (BioGRID) [PMID 22939629, 25192599, 26344197]; FXR1 (IntAct/BioGRID) [PMID 21653829]; FXR2 (IntAct/BioGRID/HPRD) [PMID 16189514]; GALNT5 (IntAct/BioGRID) [PMID 30021884]; GATA4 (BioGRID) [PMID 35182466]; GIT1 (BioGRID) [PMID 31868085]; GOLGA8DP (IntAct/BioGRID) [PMID 30021884]; GORASP2 (BioGRID) [PMID 22939629]; GRB2 (IntAct) [PMID 12577067].
NONO interacts with GSK3A (BioGRID) [PMID 27684187]; GSK3B (BioGRID) [PMID 30711629]; GYG2 (IntAct/BioGRID) [PMID 28514442, 33961781]; H1-10 (HPRD) [PMID 15848144]; H1-2 (HPRD) [PMID 15848144]; H2AX (IntAct/BioGRID) [PMID 20000738]; H3-4 (BioGRID) [PMID 20850016]; H4C1 (BioGRID) [PMID 30804502]; H4C11 (BioGRID) [PMID 30804502]; H4C12 (BioGRID) [PMID 30804502]; H4C13 (BioGRID) [PMID 30804502]; H4C14 (BioGRID) [PMID 30804502]; H4C15 (BioGRID) [PMID 30804502]; H4C16 (BioGRID) [PMID 30804502]; H4C2 (BioGRID) [PMID 30804502]; H4C3 (BioGRID) [PMID 30804502]; H4C4 (BioGRID) [PMID 30804502]; H4C5 (BioGRID) [PMID 30804502]; H4C6 (BioGRID) [PMID 30804502]; H4C8 (BioGRID) [PMID 30804502]; H4C9 (BioGRID) [PMID 30804502]; HABP4 (BioGRID) [PMID 26344197]; HDAC1 (BioGRID) [PMID 17452459, 18439917, 21566083]; HDAC2 (BioGRID) [PMID 18439917, 30737378]; HDAC3 (BioGRID) [PMID 18439917].
NONO interacts with HDAC5 (BioGRID) [PMID 21081666]; HDAC6 (BioGRID) [PMID 26643866, 35676659]; HDLBP (BioGRID) [PMID 36244648]; HEATR3 (IntAct/BioGRID) [PMID 30021884]; HECTD1 (BioGRID) [PMID 33711283]; HEXIM1 (IntAct/BioGRID) [PMID 24981860, 29845934]; HEY1 (BioGRID) [PMID 27129302]; HNF4A (BIND) [PMID 14988562]; HNRNPA1 (IntAct/BioGRID/HPRD) [PMID 15848144, 22446626, 25324306, 34079125]; HNRNPA2B1 (HPRD) [PMID 15848144]; HNRNPA3 (BioGRID/HPRD) [PMID 15848144, 26344197]; HNRNPC (HPRD) [PMID 15848144]; HNRNPD (IntAct/DIP) [PMID 24358021]; HNRNPDL (IntAct/BioGRID) [PMID 30021884]; HNRNPH1 (BioGRID) [PMID 35271311]; HNRNPK (HPRD) [PMID 15848144]; HNRNPL (HPRD) [PMID 15848144]; HNRNPM (BioGRID) [PMID 22939629]; HNRNPR (HPRD) [PMID 15848144]; HNRNPU (BioGRID/HPRD) [PMID 15848144, 22939629]; HSPA1A (BioGRID) [PMID 22939629, 32687490]; HSPA1B (BioGRID) [PMID 22939629, 32687490]; HSPA7 (BioGRID) [PMID 22939629, 32687490]; HSPA8 (BioGRID) [PMID 32687490]; HULC (BioGRID) [PMID 32572027].
NONO interacts with HUWE1 (BioGRID) [PMID 25147182]; IBA57 (BioGRID) [PMID 26344197]; IFI44L (HPRD) [PMID 15848144]; IGF2BP3 (BioGRID) [PMID 35031058]; IGFBP3 (BioGRID) [PMID 30725116]; IKZF1 (BioGRID) [PMID 35583604]; IKZF3 (BioGRID) [PMID 35583604]; IL7R (BioGRID) [PMID 23151878]; INS (BioGRID) [PMID 32457219]; IRAK3 (BioGRID) [PMID 21988832]; ITGA4 (BioGRID) [PMID 22623428]; JMJD6 (IntAct) [PMID 24498420]; JUN (IntAct) [PMID 25609649]; KCND3 (BioGRID) [PMID 17725712]; KCNJ2 (BioGRID) [PMID 29549164]; KIF14 (BioGRID) [PMID 31586073]; KIF20A (BioGRID) [PMID 31586073]; KIF21A (BioGRID) [PMID 31815296]; KIF23 (BioGRID) [PMID 31586073]; KMT5C (IntAct/BioGRID) [PMID 24981860]; KPNA6 (BioGRID) [PMID 35271311]; LAMTOR4 (BioGRID) [PMID 31815296]; LARP7 (BioGRID) [PMID 29845934]; LGALS9 (BioGRID) [PMID 31995728]; LINC00624 (BioGRID) [PMID 36252997].
NONO interacts with LIX1L (IntAct/BioGRID) [PMID 30021884]; LMNA (BioGRID) [PMID 22412018, 22939629, 25948554]; LMO4 (IntAct/BioGRID) [PMID 25416956]; LMO7 (BioGRID) [PMID 31815296]; LRRK2 (IntAct) [PMID 31046837]; MAB21L2 (IntAct/BioGRID) [PMID 30833792]; MAD1L1 (IntAct/BioGRID/HPRD) [PMID 16189514]; MAGEL2 (BioGRID) [PMID 34265304]; MAP1LC3A (IntAct) [PMID 20562859]; MAPK13 (IntAct) [PMID 19135240]; MAPT (IntAct) [PMID 26269332, 35063084]; MATN2 (BioGRID) [PMID 27684187]; MATR3 (BioGRID/HPRD) [PMID 11525732, 29884807]; MAU2 (BioGRID) [PMID 31010829]; MBD4 (BioGRID) [PMID 31476572]; MED10 (IntAct) [PMID 15175163]; MED19 (IntAct) [PMID 15175163]; MED29 (IntAct) [PMID 15175163]; MED9 (IntAct) [PMID 15175163]; MEN1 (BioGRID) [PMID 35850772]; MEPCE (BioGRID) [PMID 24981860, 29845934]; METTL14 (IntAct/BioGRID) [PMID 29507755]; METTL17 (BioGRID) [PMID 24981860]; METTL3 (IntAct/BioGRID) [PMID 29507755]; MICALL2 (BioGRID) [PMID 36307841].
NONO interacts with MIR1-1 (BioGRID) [PMID 28431233]; MIR1-2 (BioGRID) [PMID 28431233]; MIR106A (BioGRID) [PMID 28431233]; MIR106B (BioGRID) [PMID 28431233]; MIR107 (BioGRID) [PMID 28431233]; MIR10B (BioGRID) [PMID 28431233]; MIR122 (BioGRID) [PMID 28431233]; MIR128-1 (BioGRID) [PMID 28431233]; MIR128-2 (BioGRID) [PMID 28431233]; MIR138-1 (BioGRID) [PMID 28431233]; MIR138-2 (BioGRID) [PMID 28431233]; MIR140 (BioGRID) [PMID 28431233]; MIR141 (BioGRID) [PMID 28431233]; MIR143 (BioGRID) [PMID 28431233]; MIR145 (BioGRID) [PMID 28431233]; MIR155 (BioGRID) [PMID 28431233]; MIR15A (BioGRID) [PMID 28431233]; MIR15B (BioGRID) [PMID 28431233]; MIR16-1 (BioGRID) [PMID 28431233]; MIR16-2 (BioGRID) [PMID 28431233]; MIR17 (BioGRID) [PMID 28431233]; MIR18A (BioGRID) [PMID 28431233]; MIR18B (BioGRID) [PMID 28431233]; MIR199A1 (BioGRID) [PMID 28431233]; MIR199A2 (BioGRID) [PMID 28431233].
NONO interacts with MIR19A (BioGRID) [PMID 28431233]; MIR19B1 (BioGRID) [PMID 28431233]; MIR19B2 (BioGRID) [PMID 28431233]; MIR200A (BioGRID) [PMID 28431233]; MIR200B (BioGRID) [PMID 28431233]; MIR200C (BioGRID) [PMID 28431233]; MIR205 (BioGRID) [PMID 28431233]; MIR206 (BioGRID) [PMID 28431233]; MIR20A (BioGRID) [PMID 28431233]; MIR20B (BioGRID) [PMID 28431233]; MIR21 (BioGRID) [PMID 28431233]; MIR214 (BioGRID) [PMID 28431233]; MIR221 (BioGRID) [PMID 28431233]; MIR222 (BioGRID) [PMID 28431233]; MIR25 (BioGRID) [PMID 28431233]; MIR29A (BioGRID) [PMID 28431233]; MIR29B1 (BioGRID) [PMID 28431233]; MIR29B2 (BioGRID) [PMID 28431233]; MIR29C (BioGRID) [PMID 28431233]; MIR31 (BioGRID) [PMID 28431233]; MIR34A (BioGRID) [PMID 28431233]; MIR34B (BioGRID) [PMID 28431233]; MIR34C (BioGRID) [PMID 28431233]; MIR363 (BioGRID) [PMID 28431233]; MIR429 (BioGRID) [PMID 28431233].
NONO interacts with MIR451A (BioGRID) [PMID 28431233]; MIR7-2 (BioGRID) [PMID 28431233]; MIR7-3 (BioGRID) [PMID 28431233]; MIR9-1 (BioGRID) [PMID 28431233]; MIR9-2 (BioGRID) [PMID 28431233]; MIR9-3 (BioGRID) [PMID 28431233]; MIR92A1 (BioGRID) [PMID 28431233]; MIR92A2 (BioGRID) [PMID 28431233]; MIR93 (BioGRID) [PMID 28431233]; MIR98 (BioGRID) [PMID 28431233]; MIRLET7A1 (BioGRID) [PMID 28431233]; MIRLET7A2 (BioGRID) [PMID 28431233]; MIRLET7A3 (BioGRID) [PMID 28431233]; MIRLET7B (BioGRID) [PMID 28431233]; MIRLET7C (BioGRID) [PMID 28431233]; MIRLET7D (BioGRID) [PMID 28431233]; MIRLET7E (BioGRID) [PMID 28431233]; MIRLET7F1 (BioGRID) [PMID 28431233]; MIRLET7F2 (BioGRID) [PMID 28431233]; MIRLET7G (BioGRID) [PMID 28431233]; MIRLET7I (BioGRID) [PMID 28431233]; MKI67 (HPRD) [PMID 15848144]; MLH1 (IntAct) [PMID 20706999]; MRPL39 (BioGRID) [PMID 22939629]; MRPL41 (BioGRID) [PMID 22939629].
NONO interacts with MTF1 (BioGRID) [PMID 28416769]; MTHFD1 (BioGRID) [PMID 34017080]; MYC (IntAct/BioGRID) [PMID 17314511, 17967896, 21150319, 29467282, 35013218, 36424410]; MYCN (BioGRID) [PMID 17967896, 35013218]; MYO5C (IntAct/BioGRID) [PMID 30021884]; NAA40 (BioGRID) [PMID 33916271]; NBEAL2 (IntAct) [PMID 29187380]; NCBP2 (IntAct) [PMID 32960270]; NCBP3 (IntAct) [PMID 32960270]; NCL (BioGRID/HPRD) [PMID 15848144, 35831314]; NDC80 (IntAct/BioGRID) [PMID 24981860]; NDN (IntAct/BioGRID) [PMID 32529326]; NDUFS3 (BioGRID) [PMID 26344197]; NEAT1 (BioGRID) [PMID 21819346]; NEK4 (IntAct/BioGRID) [PMID 25798074]; NINL (BioGRID) [PMID 26485645]; NIPBL (BioGRID) [PMID 31010829]; NKX2-1 (BioGRID) [PMID 28192407]; NOLC1 (HPRD) [PMID 15848144]; NOP2 (HPRD) [PMID 15848144]; NPM1 (BioGRID/HPRD) [PMID 15848144, 35831314]; NR2C1 (BioGRID) [PMID 21670149]; NR2C2 (BioGRID) [PMID 30463901]; NR3C1 (BioGRID) [PMID 34610959]; NR4A1 (BioGRID) [PMID 33087562].
NONO interacts with NSRP1 (BioGRID) [PMID 24981860]; NTRK1 (BioGRID) [PMID 25921289]; NUDCD2 (BioGRID) [PMID 32665550]; NUDT21 (BioGRID) [PMID 24981860]; NUFIP2 (BioGRID) [PMID 24981860]; NUP133 (BioGRID) [PMID 22939629]; NUP210 (BioGRID) [PMID 26344197]; NUP35 (BioGRID) [PMID 32344865]; NUPR1 (IntAct/DIP/BioGRID) [PMID 16478804, 19650074, 32780723]; OBSL1 (BioGRID) [PMID 24711643]; OCRL (IntAct) [PMID 25107275]; OGT (BioGRID) [PMID 32994395]; ORC5 (IntAct/BioGRID) [PMID 21988832]; OTUD5 (BioGRID) [PMID 30508113]; PAK4 (IntAct) [PMID 29100370]; PAN2 (BioGRID) [PMID 23398456]; PARK7 (BioGRID) [PMID 15790595, 18439917]; PARP1 (BioGRID/HPRD) [PMID 15848144, 35831314]; PCBP1 (BioGRID) [PMID 27684187]; PCDH7 (BioGRID) [PMID 36762613]; PCK2 (BioGRID) [PMID 31815296]; PCNA (BIND) [PMID 12171929]; PDE4B (BioGRID) [PMID 34039624]; PEG10 (BioGRID) [PMID 34467244]; PFKM (BioGRID) [PMID 34017080].
NONO interacts with PFN1 (BioGRID) [PMID 33596420]; PGR (IntAct) [PMID 33846359]; PHB1 (BioGRID) [PMID 27025967]; PIAS1 (BioGRID/HPRD) [PMID 15848144, 34537242]; PIH1D1 (BioGRID) [PMID 28515276]; PIN1 (IntAct/BioGRID/HPRD) [PMID 15701524, 16055720, 16189514, 25416956]; PINK1 (BioGRID) [PMID 31300519]; PITX3 (BioGRID) [PMID 19144721]; PLEKHA4 (BioGRID) [PMID 31091453]; PLEKHF2 (IntAct/BioGRID/HPRD) [PMID 16189514]; PML (BioGRID) [PMID 34795231]; PMS1 (BioGRID) [PMID 17148452]; POLR1H (IntAct/BioGRID/HPRD) [PMID 16189514]; POLR2A (HPRD) [PMID 12358429]; POP1 (BioGRID) [PMID 22939629]; POTEE (BioGRID) [PMID 31815296]; PPIL4 (BioGRID) [PMID 24981860]; PPP1CA (BioGRID) [PMID 21566083]; PPP1CB (BioGRID) [PMID 21566083]; PPP1CC (BioGRID) [PMID 21566083]; PPP1R10 (BioGRID) [PMID 24981860]; PRC1 (BioGRID) [PMID 31586073]; PRKAA2 (IntAct/BioGRID) [PMID 25416956]; PRKACB (BioGRID) [PMID 34244791]; PRKD1 (IntAct/BioGRID) [PMID 31980649].
NONO interacts with PRKDC (HPRD) [PMID 15848144]; PRKN (BioGRID) [PMID 35256949, 35509820]; PRMT1 (BioGRID) [PMID 34728620]; PRMT5 (BioGRID) [PMID 34017080]; PROSER1 (IntAct/BioGRID) [PMID 28514442, 33961781]; PRP4K (BioGRID) [PMID 24981860]; PRPF40A (BioGRID) [PMID 16055720]; PRPF8 (BioGRID/HPRD) [PMID 15848144, 28515276]; PSMA3 (BioGRID) [PMID 22079093]; PSPC1 (IntAct/DIP/BioGRID) [PMID 16148043, 16169070, 21819346, 22416126, 24981860, 25416956 and 6 more]; PTBP1 (BioGRID) [PMID 17507659]; PXN (BIND) [PMID 15163412]; RAD50 (BioGRID) [PMID 35831314]; RAF1 (BioGRID) [PMID 34017080, 36244648]; RALA (BioGRID) [PMID 22939629]; RALB (BioGRID) [PMID 22939629]; RARA (BioGRID) [PMID 35831314]; RBM14 (BioGRID) [PMID 34017080, 35271311, 35831314]; RBM39 (BioGRID) [PMID 28302793]; RBM45 (IntAct/BioGRID) [PMID 26979993]; RBM7 (BioGRID) [PMID 35271311]; RBPJ (BioGRID) [PMID 36129980]; RBX1 (BioGRID) [PMID 30349055]; RC3H1 (BioGRID) [PMID 26170170, 30209976]; RC3H2 (BioGRID) [PMID 30209976].
NONO interacts with RECQL4 (BioGRID) [PMID 29229926]; RELB (IntAct) [PMID 14743216]; REPIN1 (BioGRID) [PMID 31815296]; REST (BioGRID) [PMID 27976729]; RIOK1 (BioGRID) [PMID 21081503]; RIPK3 (IntAct) [PMID 14743216]; RNF113A (BioGRID) [PMID 35819319]; RNF4 (BioGRID) [PMID 29180619]; RNF43 (IntAct/BioGRID) [PMID 18655028]; RNF8 (BioGRID) [PMID 30445466, 34017080]; RPA1 (BioGRID) [PMID 24332808]; RPA2 (BioGRID) [PMID 24332808]; RPA3 (BioGRID) [PMID 24332808]; RPL23A (BioGRID) [PMID 24981860]; RPL36 (BioGRID) [PMID 22939629]; RPS10 (BioGRID) [PMID 35271311]; RPS19 (BioGRID) [PMID 24981860]; RPS6KB2 (BioGRID) [PMID 25324306]; RRM2 (BioGRID) [PMID 22939629]; RRP1B (IntAct) [PMID 20926688]; RUNX1 (BioGRID) [PMID 28533407]; RXRA (BioGRID) [PMID 27684187]; SALL1 (BioGRID) [PMID 34795231]; SAMHD1 (BioGRID) [PMID 34017080, 35803902]; SART1 (BioGRID) [PMID 24981860].
NONO interacts with SCARB2 (IntAct/BioGRID) [PMID 22939629, 30833792]; SCARNA22 (BioGRID) [PMID 22751105]; SCML2 (IntAct/DIP) [PMID 24358021]; SCO2 (BioGRID) [PMID 22939629]; SEPTIN9 (IntAct/DIP) [PMID 24358021]; SERPINA12 (IntAct/BioGRID) [PMID 28514442, 33961781]; SERPINB7 (IntAct/BioGRID) [PMID 28514442, 33961781]; SERPINB8 (IntAct/BioGRID) [PMID 28514442, 33961781]; SF3B1 (HPRD) [PMID 15848144]; SF3B3 (HPRD) [PMID 15848144]; SFN (BioGRID) [PMID 17361185]; SFPQ (BIND/IntAct/BioGRID/HPRD) [PMID 9756848, 11259580, 11525732, 12403470, 15848144, 17452459 and 17 more]; SIN3A (BioGRID) [PMID 21566083]; SKP2 (BioGRID) [PMID 31733123]; SLFN11 (BioGRID) [PMID 33863777]; SLK (BioGRID) [PMID 22939629]; SMARCA2 (BioGRID) [PMID 18042045]; SMARCA4 (BioGRID) [PMID 18042045, 20460684, 31815296]; SMARCAD1 (BioGRID) [PMID 21549307]; SMARCB1 (BioGRID) [PMID 18042045]; SMARCC1 (BioGRID) [PMID 18042045]; SMARCD1 (BioGRID) [PMID 18042045]; SMN1 (IntAct/BioGRID) [PMID 19928837]; SMN2 (IntAct/BioGRID) [PMID 19928837]; SMPD4 (BioGRID) [PMID 31815296].
NONO interacts with SNAI1 (BioGRID) [PMID 29331416]; SNCA (BioGRID) [PMID 36634849]; SNRNP200 (HPRD) [PMID 12403470, 15848144]; SNRNP70 (BioGRID) [PMID 29802200]; SNRPA (BioGRID) [PMID 21566083, 35831314]; SNRPA1 (HPRD) [PMID 15848144]; SNRPB (HPRD) [PMID 12403470]; SNW1 (IntAct/BioGRID) [PMID 20467437]; SOCS3 (BioGRID) [PMID 18952062]; SON (BioGRID) [PMID 22939629]; SP100 (IntAct/BioGRID) [PMID 24981860]; SPAG7 (BioGRID) [PMID 35831314]; SPAG9 (BioGRID) [PMID 31815296]; SPI1 (BioGRID/HPRD) [PMID 8626664]; SPOP (BioGRID) [PMID 32905556]; SQOR (BioGRID) [PMID 22939629]; SRC (BioGRID) [PMID 35831314]; SREK1 (HPRD) [PMID 12403470]; SRRM1 (BioGRID) [PMID 16159877]; SRRM2 (BioGRID) [PMID 16159877]; SRSF1 (HPRD) [PMID 15848144]; ST6GALNAC6 (BioGRID) [PMID 21819346]; STAU1 (BioGRID) [PMID 23125841]; STIP1 (BioGRID) [PMID 33239621]; STK10 (IntAct/BioGRID) [PMID 30021884].
NONO interacts with STRN4 (BioGRID) [PMID 22939629]; SUGP2 (BioGRID) [PMID 22939629]; SUMO2 (BioGRID) [PMID 32786267]; SYNPO (BioGRID) [PMID 21988832]; TADA2A (BioGRID) [PMID 20508642]; TAF1 (BIND) [PMID 12808131]; TAF15 (BioGRID) [PMID 29884807]; TAGLN (IntAct) [PMID 32774160]; TBK1 (IntAct) [PMID 14743216]; TBX3 (BioGRID) [PMID 31815296]; TCERG1 (BioGRID) [PMID 16055720]; TCOF1 (HPRD) [PMID 15848144]; TDRKH (IntAct/BioGRID) [PMID 24981860]; TET2 (IntAct/BioGRID) [PMID 28514442, 33961781]; TET3 (BioGRID) [PMID 35271311]; TEX101 (IntAct/BioGRID) [PMID 30097533]; TGM1 (IntAct/BioGRID) [PMID 28514442, 33961781]; TIPARP (BioGRID) [PMID 35439318]; TLE1 (BioGRID) [PMID 35831314]; TMED9 (BioGRID) [PMID 22939629]; TNIP2 (BioGRID) [PMID 27609421]; TOP1 (IntAct/BioGRID/HPRD) [PMID 15848144, 24981860, 35271311, 35831314]; TOP2A (HPRD) [PMID 15848144]; TOPORS (BioGRID) [PMID 17803295]; TP53BP1 (IntAct/BioGRID) [PMID 29656893].
NONO interacts with TP63 (IntAct/BioGRID) [PMID 20085233]; TPM2 (BioGRID) [PMID 22939629]; TRAF1 (IntAct) [PMID 14743216]; TRIM14 (BioGRID) [PMID 29053956]; TRIM24 (BioGRID) [PMID 22939629]; TRIM25 (BioGRID) [PMID 29117863]; TRIM31 (BioGRID) [PMID 34650049]; TRIM50 (BioGRID) [PMID 28431233]; TRIM67 (BioGRID) [PMID 36215168]; TSG101 (BioGRID) [PMID 19542561]; TSPYL5 (IntAct/BioGRID) [PMID 24981860]; TXN (IntAct) [PMID 34237247]; U2AF2 (BioGRID/HPRD) [PMID 12403470, 21566083, 26344197, 26641092]; UBAC2 (BioGRID) [PMID 22939629]; UBE2A (BioGRID) [PMID 28031328]; UBE2I (BioGRID) [PMID 19596686]; UBE2M (BioGRID) [PMID 28581483]; UBR5 (BioGRID) [PMID 27647897]; UCHL3 (BioGRID) [PMID 30559450]; UFL1 (BioGRID) [PMID 32807901]; USP11 (BioGRID) [PMID 33369124]; USP3 (IntAct/DIP) [PMID 24358021]; VCAM1 (IntAct/BioGRID) [PMID 19738201, 22623428]; VCL (BIND) [PMID 15163412]; VCP (BioGRID) [PMID 35562734].
NONO interacts with VIRMA (BioGRID) [PMID 29507755]; WBP4 (BioGRID) [PMID 16055720]; WDR5 (BioGRID) [PMID 33022573]; WDR76 (BioGRID) [PMID 31353912]; WWOX (BioGRID) [PMID 24550385]; WWP1 (BioGRID) [PMID 35264565]; WWP2 (BioGRID) [PMID 31048545]; XPO1 (BioGRID) [PMID 26673895]; XRCC6 (BioGRID) [PMID 30585729, 35831314]; YBX1 (IntAct) [PMID 22118625]; YLPM1 (BioGRID) [PMID 21988832, 27609421]; YWHAE (BioGRID) [PMID 23472066]; ZBTB10 (BioGRID) [PMID 30629181]; ZBTB8OS (BioGRID) [PMID 31815296]; ZC3H11A (BioGRID) [PMID 22939629]; ZC3H18 (IntAct/BioGRID) [PMID 29298432]; ZFAND6 (BioGRID) [PMID 26344197]; ZFP36L2 (BioGRID) [PMID 29449217]; ZNF256 (HPRD) [PMID 16148043]; ZNF263 (BioGRID) [PMID 32051553]; ZNF706 (BioGRID) [PMID 31815296]; ZNF746 (BioGRID) [PMID 25315684]; ZNF768 (BioGRID) [PMID 35271311]; ZRANB1 (BioGRID) [PMID 35944360].
NONO is in a complex with ACTB (CORUM) [PMID 15607978]; CAMK2D (CORUM) [PMID 15607978]; CREBBP (CORUM) [PMID 15607978]; DDX5 (CORUM) [PMID 16373496]; H3C1 (CORUM) [PMID 15607978]; H3C10 (CORUM) [PMID 15607978]; H3C11 (CORUM) [PMID 15607978]; H3C12 (CORUM) [PMID 15607978]; H3C2 (CORUM) [PMID 15607978]; H3C3 (CORUM) [PMID 15607978]; H3C4 (CORUM) [PMID 15607978]; H3C6 (CORUM) [PMID 15607978]; H3C7 (CORUM) [PMID 15607978]; H3C8 (CORUM) [PMID 15607978]; H4C1 (CORUM) [PMID 15607978]; H4C11 (CORUM) [PMID 15607978]; H4C12 (CORUM) [PMID 15607978]; H4C13 (CORUM) [PMID 15607978]; H4C14 (CORUM) [PMID 15607978]; H4C15 (CORUM) [PMID 15607978]; H4C16 (CORUM) [PMID 15607978]; H4C2 (CORUM) [PMID 15607978]; H4C3 (CORUM) [PMID 15607978]; H4C4 (CORUM) [PMID 15607978]; H4C5 (CORUM) [PMID 15607978].
NONO is in a complex with H4C6 (CORUM) [PMID 15607978]; H4C8 (CORUM) [PMID 15607978]; H4C9 (CORUM) [PMID 15607978]; HES1 (CORUM) [PMID 15607978]; HEXIM1 (CORUM) [PMID 28712728]; HSPA4 (CORUM) [PMID 15607978]; KAT2B (CORUM) [PMID 15607978]; MATR3 (CORUM) [PMID 11525732, 28712728]; MYH10 (CORUM) [PMID 15607978]; NCL (CORUM) [PMID 15607978]; NPM1 (CORUM) [PMID 15607978]; PARP1 (CORUM) [PMID 15607978]; POLR2A (CORUM) [PMID 15607978]; PRKDC (CORUM) [PMID 28712728]; PSPC1 (IntAct/CORUM) [PMID 14681455, 22416126, 28712728, 35886974]; RAD50 (CORUM) [PMID 15607978]; RBM14 (CORUM) [PMID 28712728]; SFPQ (IntAct/CORUM) [PMID 9756848, 11525732, 14681455, 15590677, 16373496, 22416126 and 2 more]; SNRPA (CORUM) [PMID 16373496]; SRC (CORUM) [PMID 15607978]; TLE1 (CORUM) [PMID 15607978]; TOP1 (CORUM) [PMID 9756848]; TOP2B (CORUM) [PMID 15607978]; XRCC5 (CORUM) [PMID 28712728]; XRCC6 (CORUM) [PMID 28712728].